# precocious seam cell fusion

Organism: Caenorhabditis elegans
Source: WormBase phenotype annotations

Seam cells fuse to form a continuous syncytium along the body wall at an earlier stage of development compared to control.

Genes whose perturbation gives this phenotype (17):
- F47F6.11 (ncRNA): (allele) WBPaper00036739
- apl-1 (Amyloid-beta-like protein): (RNAi) WBPaper00036739
- hbl-1 (C2H2-type domain-containing protein;Hunchback-like protein): (allele) WBPaper00036739
- rbx-2 (RING-box protein 2): (RNAi) WBPaper00029151
- dre-1 (F-box domain-containing protein;F-box protein dre-1): (allele) WBPaper00046606; (RNAi) WBPaper00029151; (RNAi) WBPaper00046606
- let-7 (ncRNA): (allele) WBPaper00036739
- kin-20 (Casein kinase I isoform delta): (RNAi) WBPaper00037838
- cul-1 (Cullin-1): (RNAi) WBPaper00029151
- daf-12 (Nuclear hormone receptor HR3;Nuclear hormone receptor family member daf-12): (RNAi) WBPaper00029151; (RNAi) WBPaper00036739
- skr-1 (Skp1-related protein): (RNAi) WBPaper00029151
- nhr-25 (Nuclear hormone receptor family member nhr-25): (allele) WBPaper00036739; (RNAi) WBPaper00036739
- nhr-23 (Nuclear hormone receptor family member nhr-23): (RNAi) WBPaper00036739
- lin-41 (Protein lin-41): (allele) WBPaper00036739
- lin-42 (PAS domain-containing protein;Period protein homolog lin-42): (allele) WBPaper00036739
- lin-12 (lin-12/Notch intracellular domain): (allele) WBPaper00031590
- lin-29 (C2H2-type domain-containing protein;Zinc finger transcription factor lin-29): (allele) WBPaper00036739; (RNAi) WBPaper00036739
- rbx-1 (RING-box protein 1): (RNAi) WBPaper00029151

Identifier: WBPhenotype:0000167
Parent terms: is a seam cell fusion variant; is a precocious cell fusion
